Set: TRIM3
Species: Homo sapiens
Database: Enrichr library Enrichr Submissions TF-Gene Coocurrence
Set type: genes that most often occur with a transcription factor in gene lists submitted by users
Resource: http://amp.pharm.mssm.edu/Enrichr

Genes (299):
ABCA1, ABLIM1, ACOT7, ACTA2, ACTN1, ADAMTSL4, ADARB1, ADCY6, AGRN, AHNAK, AKAP12, ALCAM, ANK1, ANK2, ANK3, ANXA2, ANXA6, APBB1, APOE, APP, ARHGEF2, ARRB1, ATP1B1, ATP2A2, ATP6V0A1,
ATP8A1, AURKB, BAG3, BAIAP2, BASP1, BCL9L, BHLHE40, BIN1, BTG2, CA2, CACNA1A, CACNB3, CADPS2, CAMK2B, CASZ1, CAV1, CAVIN1, CCN1, CCN2, CCND1, CD44, CD82, CD9, CDKN1A, CELSR1,
CHD6, CHEK2, CIC, CITED2, CKB, CLIP2, CLU, CNOT12, COL1A1, COL6A1, COLEC11, CRIP2, CSF1, CSRP1, CSTB, CTDSP2, CYFIP2, DAB2IP, DBN1, DCLK1, DDAH2, DDIT4, DDR2, DENND2B, DHX8,
DLC1, DLGAP4, DNM1, DNPEP, DOCK9, DPYSL2, DPYSL3, DST, DUSP1, DUSP3, DUSP6, EEF1A2, EFHD2, EFNA2, EGR1, ENDOD1, ENO2, EPHX1, EPS8L2, ETV1, FADS1, FANCA, FARP1, FASN, FAT1,
FGFR1, FLNA, FLNB, FLOT1, FN1, FOS, FSCN1, FSTL1, GABARAPL1, GADD45A, GAS7, GDF15, GDI1, GIT1, GJA1, GLUL, GNAS, GPI, GRN, GSN, GSTM1, HECA, HHAT, HMOX1, HOOK1,
HOOK2, HSPB1, HSPG2, HYAL1, ID2, ID3, IGFBP5, INF2, IQSEC1, IRS2, ITM2C, ITPR1, JUN, JUNB, JUND, JUP, KALRN, KCTD12, KDM4B, KIAA1217, KIF1B, KLC2, KLF4, KLF6, KLF9,
LGALS1, LGALS3, LMNA, LMO7, LRIG1, LRP1, LTBP4, MAN1C1, MAP1A, MAP1B, MAPK8IP3, MAPRE3, MAPT, MARCKS, MARCKSL1, MCF2L, MEF2D, MELTF, MICAL2, MINK1, MLF2, MMP14, MRTFA, MTSS1, MYH10,
MYH9, MYO1C, MYO5A, NAPSA, NAV1, NAV2, NCOA3, NCOR2, NDRG1, NDRG2, NDRG4, NEDD4L, NEURL1, NFIB, NFKB2, NHERF1, NOL6, NOTCH1, NPPC, NR4A1, NRP1, NRP2, OSBPL5, PACS1, PALM,
PCDHB16, PDE2A, PDLIM2, PDPK1, PER1, PGF, PHLDA1, PHLDB1, PIGU, PITPNM2, PITRM1, PKM, PKN1, PLEC, PLK2, PLPP3, PLXNA2, PLXNB2, PLXND1, POLR1B, POLR1G, PPFIBP2, PRG2, PRKCD, PRKCSH,
PRNP, PSAP, PSD3, PTP4A3, PTPRF, PTPRM, PXDN, PYGB, RAB3A, RALGDS, RAP1GAP, RARA, RERE, RETREG1, RGS2, RHOB, ROGDI, RTN4, RUSC1, RUSC2, SDC4, SELENOP, SEMA3F, SERPINB8, SERPINE2,
SERPINH1, SGK1, SH3PXD2A, SLC16A3, SLC2A1, SLC7A8, SMARCA2, SMIM29, SORBS2, SORBS3, SORT1, SPARC, SPTAN1, SRC, SRCAP, STMN1, STXBP1, SULF2, SVIL, SYNGR1, TCF4, TEF, TGFBI, TGM2, THBS1,
THRA, TIMP2, TIMP3, TINAGL1, TNS1, TNS2, TNS3, TPM1, TRAF3, TRIM2, TRIO, TSC22D1, TSC22D3, TSPAN9, TUBA1A, TUBB2A, UCHL1, VCAN, VEGFA, VIM, WFS1, ZFP36L1, ZMIZ1, ZYX
